# SALIRASIB

Organism: Homo sapiens
Source: DGIdb

Targets (11):
- CYP1A2 (cytochrome P450 family 1 subfamily A member 2): DTC
- NRAS (NRAS proto-oncogene, GTPase): inhibitor; ChEMBL, TTD
- MTOR (mechanistic target of rapamycin kinase): TTD
- GMNN (geminin DNA replication inhibitor): DTC
- POLI (DNA polymerase iota): DTC
- TRPA1 (transient receptor potential cation channel subfamily A member 1): activator; GuideToPharmacology
- POLH (DNA polymerase eta): DTC
- MPHOSPH8 (M-phase phosphoprotein 8): DTC
- BLM (BLM RecQ like helicase): DTC
- HRAS (HRas proto-oncogene, GTPase): inhibitor; ChEMBL
- KRAS (KRas proto-oncogene, GTPase): inhibitor; CIViC, ChEMBL
